Transcription factor: LTF (lactotransferrin)
Species: Homo sapiens
Database: ChEA3 tissue library, muscle
Content: genes co-expressed with the factor in samples of this tissue

Co-expressed genes (300):
CAMP, DEFA1, DEFA4, MMP8, LCN2, NDUFB1, TLL1, NDUFB4P7, PREX2, S100A9, ABCA8, PGLYRP1, MS4A3, SLC6A4, UTRN, S100A8, GNA14, UGT1A2P, TACR1, HPR, VWF, PDZK1IP1, C3, CMAHP, STEAP4,
LYST, FP325317.1, SELP, AC005477.1, RP4-809F18.1, PIP, AC016907.2, CCL13, GSN, RPF2P2, SPTA1, TCF4, SHE, SULT1D1P, PADI4, SPARCL1, MRPS17P5, KCTD9P1, EIF4E2P1, ABCD2, SYNE3, MPO, HINT2P1, FLI1, CELA3B,
LYZ, SNRK, ABCA10, ELMO1, EBF1, CYCSP23, FMO6P, KRT38, C1QTNF1, MYCBP2, PTPRB, ITGAM, MCTP1, IGKV2-29, PECAM1, RP11-23B5.2, RAD51B, RRN3P2, MMRN2, CEACAM8, RASGRF2, PTGS1, SNTB2, SYNE2, VIPR1,
DEFA1B, UGT2A2, AKR1C8, HK3, CD200, LEPR, PTK2B, DNM3, HLA-E, NFIB, ANO2, LVRN, CDH23, RBMY2YP, RP11-96C23.11, ABCA6, EMCN, CFD, ARG1, CALCRL, PLIN1, THSD7A, CCNB1IP1P3, LAMA3, CYP4F12,
ZNF331, RP11-114H7.3, CD93, RAB44, SLFN11, SASH1, OR2A9P, LDB2, S100A12, RNF152, CROCCP3, FCN1, CHRDL1, FZD4, HP, RP11-495P10.9, RP11-53M11.5, INMT, RAPGEF5, LIFR, S100B, AGMO, DHFR2, GPAM, PCK1,
PTGIR, PSTPIP1, LGALS12, ACKR1, GLYAT, STARD9, SGK2, ENPP7P10, PTGDR, TACC1, GIMAP5, MRPL15P1, DOCK9, RP11-460E7.9, NKTR, FHL5, OSBPL10, PPARG, PLIN4, RP1-85D24.1, RP11-263K19.8, ARHGAP25, HYI, F8, TRAPPC2P2,
GLRX5, UBE2CP3, FABP4, UGT1A5, PGAM4P2, MYCT1, FAM197Y6, PPIAP10, CEMIP, EGFL7, FAM180B, TSPY8, CYBB, FAM197Y2, DNM1P47, ADIPOQ, DOCK2, ALDH7A1P1, SYNE1, AVPR1A, PRKY, AQP7P1, DGAT2, TRPM2, EPHA3,
ENTPD1, SERPINA15P, OR2A1, PLEKHH2, MYO5C, MEOX2, LPL, HEG1, UVRAG, ATP8B4, IFNAR2, NPY4R2, CYP2A7P1, ABCA9, USP9YP1, STAT5A, DOCK8, RP3-497J21.1, LRRC8C, SIGLEC15, MPZ, PTEN, HRNR, FGD5, ARHGAP29,
RGS6, MGARP, HCG4P5, RP11-191A15.1, ACVRL1, OR13G1, EVA1C, TCIM, MTRNR2L6, CACNG7, PML, CSPG4P11, BMX, RP3-461P17.6, MKLN1, NOSTRIN, CSAD, MROH2A, PECR, ERAP1, SH3BP5, TANGO6, NPY4R, NLRC5, OR14A2,
SCARA5, MTRNR2L10, PTK2, GIMAP4, ADIRF, CPAMD8, RP5-860F19.8, CCDC68, BPI, CYB561A3, BMS1P3, CLEC1A, RP11-648O15.1, RNF19A, MPEG1, GRK3, ADH1C, PLEKHG1, RP11-413E1.2, ANKRD29, BHLHA15, TSHZ2, AC096921.2, APOL3, ITPR2,
DDX43, RAMP3, MEOX1, RP11-822E23.3, WNK4, NCF4, CEBPA, MTRNR2L4, SOX17, PELI2, NBPF19, SWAP70, PIK3C2A, HAS3, KCNJ13, PLSCR4, SEPTIN14P17, AC073410.1, NCMAP, RP11-763B22.7, PAK3, RP11-574E24.3, DOCK4, EPB41L2, SEL1L3,
RP11-775L16.1, DENND4C, ACER2, ADGRF5, AC013286.1, ADAP2, EMC3-AS1, RBMS3, DNAH1, NLRP3P1, CNTNAP3P2, TNFRSF10A, TMEM273, ACACB, TAF1, GIMAP8, CDH5, NR3C1, GPAA1P1, KLB, SMG1P4, ADORA2B, GARRE1, CEBPE, FRYL
